microRNA set: glucosylceramidase activity (GO:0004348)
Species: Homo sapiens
Database: miEAA, GO Annotations indirect mature

microRNAs (53):
- hsa-miR-6758-5p
- hsa-miR-4725-3p
- hsa-miR-6811-5p
- hsa-miR-4518
- hsa-miR-873-5p
- hsa-miR-4795-5p
- hsa-miR-6783-5p
- hsa-miR-191-5p
- hsa-miR-3934-3p
- hsa-miR-4755-3p
- hsa-miR-3681-3p
- hsa-miR-6750-5p
- hsa-miR-766-5p
- hsa-miR-4284
- hsa-miR-6511b-5p
- hsa-miR-24-3p
- hsa-miR-4722-5p
- hsa-miR-671-5p
- hsa-miR-6847-5p
- hsa-miR-4648
- hsa-miR-1266-5p
- hsa-miR-1302
- hsa-miR-2355-3p
- hsa-miR-455-3p
- hsa-miR-3928-3p
- hsa-miR-125a-3p
- hsa-miR-4257
- hsa-miR-296-3p
- hsa-miR-676-3p
- hsa-miR-6823-5p
- hsa-miR-4710
- hsa-miR-4735-5p
- hsa-miR-1286
- hsa-miR-6733-3p
- hsa-miR-4747-5p
- hsa-miR-128-3p
- hsa-miR-6891-5p
- hsa-miR-4298
- hsa-miR-6768-3p
- hsa-miR-4753-5p
- hsa-miR-6822-5p
- hsa-miR-4533
- hsa-miR-216a-3p
- hsa-miR-6780b-5p
- hsa-miR-1236-3p
- hsa-miR-5692a
- hsa-miR-552-3p
- hsa-miR-8062
- hsa-miR-3915
- hsa-miR-3173-3p
- hsa-miR-576-5p
- hsa-miR-4271
- hsa-miR-5196-5p
